Organism: Homo sapiens
Source: miEAA, NPInter mature

microRNAs (1):
- hsa-miR-652-3p

microRNA set: NONHSAG006610
